# Processing of Capped Intron-Containing Pre-mRNA

Organism: Homo sapiens
Source: miEAA, miRPathDB Reactome mature

microRNAs (45):
hsa-let-7b-5p hsa-miR-1-3p hsa-miR-1180-3p hsa-miR-125b-5p hsa-miR-1260b hsa-miR-1296-5p hsa-miR-149-5p hsa-miR-15b-5p hsa-miR-16-5p hsa-miR-186-5p hsa-miR-18a-3p hsa-miR-193b-3p hsa-miR-218-5p hsa-miR-222-3p hsa-miR-3115 hsa-miR-3161 hsa-miR-324-5p hsa-miR-331-3p hsa-miR-34c-3p hsa-miR-361-5p hsa-miR-3668 hsa-miR-3682-3p hsa-miR-376a-2-5p hsa-miR-378a-3p hsa-miR-3935
hsa-miR-423-3p hsa-miR-4312 hsa-miR-450a-5p hsa-miR-4536-3p hsa-miR-4738-3p hsa-miR-484 hsa-miR-517a-3p hsa-miR-517b-3p hsa-miR-517c-3p hsa-miR-615-3p hsa-miR-649 hsa-miR-652-3p hsa-miR-6730-5p hsa-miR-6737-5p hsa-miR-6744-5p hsa-miR-6812-5p hsa-miR-6819-5p hsa-miR-6831-3p hsa-miR-877-5p hsa-miR-92a-3p
